Fanconi Anemia
Homo sapiens, Harmonizome dataset DisGeNET Gene-Disease Associations

Link: https://www.disgenet.org/browser/0/1/0/C0015625
Set type: disease
Association: gene-disease associations curated from genetic association studies
Measurement: genetic association by data aggregation from genome-wide association and other genetic association studies

Genes (403):
ABCC2, ABCC4, ABCG2, ABL1, ACAD8, ACP1, ADH5, AFP, AHSA1, AIMP2, ALDH1A1, ALDH2, ANXA7, AR, ARHGAP24, ATAD5, ATF7IP, ATM, ATR, ATRX, ATXN1, BABAM1, BACH1, BAX, BCL2L12,
BCL6, BCR, BCS1L, BIK, BLM, BMF, BRAP, BRCA1, BRCA2, BRIP1, BRMS1, CASP3, CASP8, CAT, CAV1, CBLL2, CCK, CCL3, CCNB1, CCNE1, CCR7, CD33, CD34, CD38, CD44,
CD48, CD68, CDC42, CDH1, CDK1, CDK10, CDKN1A, CENPE, CENPX, CFL1, CHEK1, CHEK2, CHMP1A, CIITA, CLCN5, COL11A2, COX4I1, CPNE3, CREBBP, CRK, CSF2, CSF3, CT55, CTBP1, CTNNB1,
CTNS, CTSB, CUL4B, CXCR4, CYP11A1, CYP2A6, CYP2B6, DAXX, DCLRE1A, DCLRE1B, DDX11, DHFR, DKK1, DLK1, DNA2, DNM1L, DONSON, E2F1, EDIL3, EFCAB6, EGR1, EIF2AK2, EIF4E, ELOVL6, ENO1,
EPHB2, EPO, ERBB2, ERCC1, ERCC2, ERCC4, ERCC5, ESR1, EXO1, EZH2, EZR, FAAP100, FAAP20, FAAP24, FAH, FAM120B, FAN1, FANCA, FANCB, FANCC, FANCD2, FANCD2OS, FANCE, FANCF, FANCG,
FANCI, FANCL, FANCM, FEN1, FHIT, FLT3LG, FN1, FOXF1, FRZB, FSD1, FSD1L, FSTL1, FUS, FUT1, FXN, GABRB1, GABRG1, GAS2, GATA3, GCK, GFAP, GGH, GH1, GINS2, GLRX,
GOLGA4, GORASP1, GPR132, GPX4, GRAP2, GSK3B, GSTK1, GSTM1, GSTP1, GSTT1, GYPA, GYPB, GYPE, H2AX, HBG2, HDAC9, HES1, HIC1, HIF1A, HLA-DRB1, HNF4A, HPGDS, HPRT1, HSP90AA1, HSPA4,
ICAM1, IFNA1, IFNA13, IFNG, IGF1, IKZF1, IL10, IL17RB, IL1B, IL2, IL3, IL3RA, IL6, IMMT, INHBA, INSR, ITGB1, JAK2, KAT5, KIT, KITLG, KMT2A, LMNA, LPL, LRP2,
MAD2L2, MAPK1, MAPK14, MAPK8, MAPKAPK2, MBD2, MCM10, MCM4, MCM6, ME1, MECOM, MECP2, MEF2C, MEN1, MGMT, MKS1, MLH1, MMP2, MMP7, MMP9, MRC1, MRE11, MRPL36, MSC, MSH2,
MSH3, MSH6, MTDH, MTHFR, MTOR, MUL1, MX1, MYH2, MYH4, NBN, NCAM1, NDUFAF6, NEIL1, NEIL3, NLN, NLRP2, NME1, NOTCH1, NPM1, NQO1, NTHL1, OCRL, OPN1LW, OPN4, OPRM1,
PAG1, PAK1, PALB2, PARP1, PARPBP, PAX6, PCBP4, PCNA, PDGFRB, PFKFB3, PGR, PHF1, PHGDH, PIN1, PKNOX2, PLK2, PMS1, PMS2, POC1A, POLD1, POLDIP2, POLG, PPARG, PPARGC1A, PPM1D,
PRDX6, PRKAA2, PRKDC, PRKN, PRTN3, PSEN1, PSMA7, PSPH, PTCH1, PTEN, PTPRU, RAC1, RACK1, RAD18, RAD50, RAD51, RAD51B, RAD51C, RAD51D, RAD52, RB1, RBBP8, RBM45, RECQL4, REG1A,
RELA, RETN, REV1, REV3L, RFWD3, RNF168, RNF19A, RNF4, RNF8, ROMO1, RPA1, RPA2, RPS19, RUNX1, RUNX3, RUVBL1, RUVBL2, SALL4, SCT, SELP, SETBP1, SFRP1, SH2B3, SLC12A9, SLC1A3,
SLC25A3, SLCO6A1, SLX4, SMAD4, SMARCA4, SNU13, SNX5, SOAT1, SOD2, SPP1, SPTA1, SPTAN1, SPTBN1, STAT1, STAT5A, STAT5B, STMN1, SYF2, SYT1, TAP2, TBPL1, TBX1, TELO2, TERF2, TGFB1,
TH, TIGAR, TIMM8A, TLR2, TLR7, TLR8, TNF, TNFSF10, TOP1, TP53, TP53BP1, TP73, TPO, TRAF2, TRAIP, TTK, TTR, TXN, TYRO3, UBE2B, UBE2T, UBL5, UCN, UHRF1, UIMC1,
USP1, USP11, USP16, USP48, VCAM1, VIM, VPS9D1, VRK2, WDR48, WEE1, WNK1, WNT5A, WRN, WT1, XPA, XPC, XPO1, XPR1, XRCC2, XRCC3, XRCC4, XRCC5, XRCC6, ZBTB32, ZBTB7A,
ZEB1, ZNF236, ZNF276
